# diaphyseal medullary stenosis with malignant fibrous histiocytoma

Organism: Danio rerio
Source: Alliance of Genome Resources disease annotations
Evidence codes: IEA electronic annotation

An osteochondrodysplasia that is characterized by pathologic fractures due to abnormal cortical growth and diaphyseal medullary stenosis and that has material basis in heterozygous mutation in the MTAP gene on chromosome 9p21.

Associated genes (1):
- mtap (methylthioadenosine phosphorylase): implicated via orthology, IEA based on MTAP (Hsa)

Identifier: DOID:0080664
Synonyms: BDMF; bone dysplasia-medullary fibrosarcoma syndrome; bone dysplasia with malignant fibrous histiocytoma; bone dysplasia with medullary fibrosarcoma; diaphyseal medullary stenosis-bone malignancy syndrome; diaphyseal medullary stenosis-malignant fibrous histiocytoma syndrome
Parent terms: is a autosomal dominant disease; is a limb-girdle muscular dystrophy; is a osteochondrodysplasia; is a fibrous histiocytoma; is a Hereditary Neoplastic Syndromes
